# NONMMUG014842

Organism: Mus musculus
Source: miEAA, NPInter mature

microRNAs (5):
- mmu-miR-106a-5p
- mmu-miR-155-5p
- mmu-miR-20a-5p
- mmu-miR-20b-5p
- mmu-miR-6361
